Disease: autosomal dominant intellectual developmental disorder 54
Species: Danio rerio
Database: Alliance of Genome Resources disease annotations
Description: An autosomal dominant intellectual developmental disorder that has material basis in heterozygous mutation in the CAMK2B gene on chromosome 7p13.
Identifier: DOID:0080230
Synonyms: autosomal dominant mental retardation 54; CAMK2B-RELATED CONDITION; INTELLECTUAL DISABILITY, AUTOSOMAL DOMINANT 54; MRD54
Parent terms: is a autosomal dominant intellectual developmental disorder
Evidence codes: IEA electronic annotation

Associated genes (1):
- camk2b1 (calcium/calmodulin dependent protein kinase II beta 1): implicated via orthology, IEA based on CAMK2B (Hsa)
